positive regulation of apoptotic process
Homo sapiens, Harmonizome dataset GO Biological Process Annotations 2023

Any process that activates or increases the frequency, rate or extent of cell death by apoptotic process. (Gene Ontology, GO_0043065)

Link: http://amigo.geneontology.org/amigo/term/GO_0043065
Set type: biological process
Association: gene-biological process associations from curated gene annotations
Measurement: association by literature curation

Genes (271):
ABL1, ACVR1C, ADAMTSL4, ADIPOQ, AIFM1, AIFM2, ANKRD1, ANO6, APAF1, APBB1, APC, ARHGEF7, ARL6IP5, ATF4, ATF6, ATG7, ATM, BACE1, BAD, BAK1, BARD1, BAX, BCL10, BCL2, BCL2A1,
BCL2L11, BCL6, BCLAF1, BID, BIN1, BMF, BMP2, BMP4, BNIP3, BNIP3L, BOK, BRMS1, BTG1, C1QBP, C3orf38, CALHM2, CARM1, CASP2, CASP3, CASP6, CASP8, CASP9, CCAR1, CCAR2, CCL3,
CDK5, CDK5R1, CEL, CFLAR, CLIP3, CLU, CRADD, CSRNP3, CTLA4, CTNNB1, CTNNBL1, CTSD, CTSH, CTSK, CTSL, CTSS, CTSV, CYP1B1, DAB2IP, DAPK1, DAPK2, DAPK3, DCUN1D3, DDIT3, DDX20,
DDX3X, DIABLO, DKKL1, DNAJA1, DNM1L, DNM2, DUSP6, DYNLL1, E2F1, ECT2, EEF1E1, EMILIN1, EMILIN2, EPHA7, ERCC3, FADD, FAF1, FAM162A, FANK1, FAS, FASLG, FLCN, FOXA1, FOXL2, FOXO1,
FOXO3, FRZB, FZD9, GADD45A, GADD45B, GADD45G, GPER1, GPLD1, GRN, GZMA, HIP1R, HMGB1, HOXA5, HRK, HSPD1, HTRA1, HTRA2, HTRA4, HTT, IAPP, IFIT2, IFNB1, IGF2BP1, IGFBP3, IL6,
ING4, ING5, IP6K2, IRF5, ITGA6, ITGB1, JMY, JUN, KCNMA1, KLF11, KNG1, LATS1, LATS2, LGALS1, LGALS2, LILRB1, MAP3K10, MAP3K11, MAP3K20, MAP3K5, MAPK8, MCL1, MELK, MLLT11, MNDA,
MOAP1, MTCH1, MTCH2, MYBBP1A, NEURL1, NEUROD1, NF1, NKX3-1, NLRC4, NLRP2B, NRG1, NUPR1, OLFM1, OMA1, PANO1, PAWR, PCSK9, PDCD2, PDCD5, PHLDA1, PHLDA3, PIDD1, PIP5KL1, PLEKHN1, PMAIP1,
PNMA1, PNMA2, PNMA3, PNMA5, PPID, PRDM11, PRMT2, PRNP, PRR7, PTGIS, PTPA, PTRH2, PXT1, PYCARD, QRICH1, RACK1, RARG, RASSF2, RBM5, REST, RFPL1, RHOB, RIPK1, RNF122, RNPS1,
RPS3, RPS6, RPS6KA2, RRP1B, RYBP, SAP18, SAV1, SCIN, SCRIB, SEPTIN4, SFRP1, SFRP2, SFRP4, SHQ1, SIAH1, SIK1, SIRT1, SIRT2, SLC27A4, SLC6A2, SLIT2, SMPD1, SNCA, SOD1, SOX4,
SPDEF, SPHK2, SQSTM1, SRPK2, STK17A, STK17B, STK3, STK4, STPG1, TCTN3, TFAP2A, TFAP2B, TFAP4, TFPT, TGFB2, TGFB3, TGFBR1, TGM2, TLE5, TNF, TNFAIP8, TNFRSF10A, TNFRSF10B, TNFRSF10C, TNFRSF12A,
TNFRSF8, TNFSF10, TOP2A, TP53, TP53BP2, TP63, TPD52L1, TRADD, TRAF7, TRIM35, TRIM39, UBD, UBE2Z, UNC13B, USP17L24, USP27X, UTP11, WNT10B, ZC3H12A, ZNF268, ZNF622
